Organism: Mus musculus
Source: miEAA, GO Annotations indirect mature

microRNAs (4):
mmu-miR-15a-5p, mmu-miR-1954, mmu-miR-466g, mmu-miR-7b-5p

microRNA set: DUBm complex (GO:0071819)
